Organism: Homo sapiens
Source: Harmonizome dataset CCLE Cell Line Gene CNV Profiles
Set type: cell line
Association: gene-cell line associations by copy number variation of gene across cell lines
Measurement: copy number variation by microarray

High copy number (438):
MUM1, NDUFS7, IZUMO4, AP3D1, MKNK2, MOB3A, RNF217, AGMO, ARHGAP20, PLEKHM2, MIR1200, AOAH-IT1, AOAH, HERPUD2, ANLN, MATCAP2, EEPD1, STARD3NL, CRADD, DPY19L2P1, VPS41, CFAP144P1, SEPTIN7, AMPH, GPR141,
SFRP4, EPDR1, NME8, MIR550A2, LINC00997, ZNRF2P1, MIR550B2, LSM5, LOC100130673, AVL9, DPY19L1P1, NPSR1-AS1, NPSR1, LOC401324, DPY19L1, ANK3, ELMO1, MPLKIP, POU6F2-AS1, LOC100506895, TBX20, LOC646999, YAE1, RALA, LINC00265,
STK17A, MIR3943, MRPL32, C7orf25, PSMA2, CDK13, COA1, RP9, NT5C3A, RP9P, KBTBD2, GLI3, URGCP-MRPS24, URGCP, MRPS24, BLVRA, UBE2D4, POLR2J4, INHBA-AS1, INHBA, BMPER, FKBP9, HECW1, BBS9, MIR548AP,
LINC00957, DBNL, MIR4649, MYL7, POLM, PGAM2, GCK, AEBP1, POLD2, YKT6, PURB, MIR4657, OGDH, SNORA9, SNHG15, MYO1G, SNORA5C, SNORA5B, SNORA5A, EPGN, DDX56, TMED4, NPC1L1, CAMK2B, TARP,
SAXO6, NACAD, PPIA, FASTKD4, H2AZ2, RAMP3, ZMIZ2, TACC2, SEPTIN7P2, RNY5, ADCY1, IGFBP1, IGFBP3, CDC14C, CCM2, NUDCD3, LINC02902, LINC00525, VWC2, PKD1L1-AS1, TNS3, SUGCT, SUN3, HUS1, C7orf57,
ZPBP, SPMIP7, UPP1, PKD1L1, CARD18, CDK5R2, CHPF, MIR3132, ASIC4, FIGNL1, IKZF1, CASP4, CARD16, CASP1, PTH2R, MIR4268, WNT6, WNT10A, LINC01963, CARD17P, GMPPA, SPEG, DES, MTERF4, ABCB6,
BARD1, PPP1R7, GPC1, LOC200772, MIR3131, DUSP28, CFAP65, FEV, LOC100129175, CRYBA2, LINC00608, IHH, MIR375, RNPEPL1, CAPN10, GPR35, ATG9A, ANKMY1, KBTBD3, AASDHPPT, TMEM198, SLC4A3, DDC-AS1, ABCA13, DDC,
CASP12, DNPEP, CASP5, PRKAG3, CYP27A1, AQP12B, SNED1, MARCHF4, TMEM169, XRCC5, CNOT9, SEPTIN2, POM121L12, CXCR1, NHEJ1, SLC23A3, ZFAND2B, RETREG2, STK25, CNPPD1, ANO7, PASK, HDLBP, MREG, RESP18,
MAB21L4, AGXT, STK16, TUBA4A, ANKZF1, TUBA4B, MIR153-1, PTPRN, GLB1L, DNAJB2, PECR, OBSL1, MSANTD4, STK11IP, INHA, EPHA4, DELEC1, AQP12A, GPBAR1, AAMP, PNKD, ARPC2, CATIP, TMBIM1, TTLL4,
STK36, RNF25, PLCD4, BCS1L, ZNF142, ONECUT1, MAP2, UNC80, CPS1-IT1, PIKFYVE, SMARCAL1, CTDSP1, SLC11A1, MIR26B, VIL1, USP37, ABCA12, CXCR2, VWC2L-IT1, FARP2, POU6F2, IDH1, IDH1-AS1, MYL1, RPE,
ACADL, KANSL1L, FN1, LOC200726, DYTN, CPO, MDH1B, MIR3130-2, MIR3130-1, FASTKD2, LANCL1, TNP1, COBL, GRB10, CXCR2P1, RUFY4, LINC00607, C12orf42, IGFBP2, RPL37A, IGFBP5, CPS1, STAB2, ATIC, ADAMTSL3,
VWC2L, SNORD51, SNORA41, EEF1B2, CMKLR2, ZDBF2, EIF3D, CCNYL1, FZD5, MIR4775, PLEKHM3, CRYGD, CRYGB, CRYGC, CRYGA, LOC100507443, GRIA4, ADAM23, MIR2355, KLF7, LOC643733, INO80D, NDUFS1, TNS1, CREB1,
METTL21A, RTP5, PDCD1, KIF1A, LOC729683, LIMD2, STRADA, GH2, TCAM1P, CSH2, GH1, CD79B, CSH1, GCSHP3, ATOSA, LOC728323, TACO1, FTSJ3, PSMC5, CCDC47, DDX42, SMARCD2, CSHL1, THAP4, GUCY1A2,
MIR4429, BOK, MAP3K3, FAM238C, DIRC3, FZR1, DOHH, CACTIN-AS1, TBXA2R, GIPC3, CACTIN, HMG20B, MFSD12, TEKTIP1, PIP5K1C, TJP3, NRP2, SLC44A5, REEP6, PCSK4, ADAMTSL5, PLK5, MBD3, MEX3D, C19orf25,
APC2, ZFR2, APBA3, MRPL54, RAX2, MATK, SMIM24, SH2D3A, GPR108, TRIP10, TUBB4A, TNFSF9, S1PR4, GNA15, GNA11, CD70, C3, TNFSF14, GTF2F1, ACER1, ALKBH7, PSPN, CLPP, SLC25A41, KHSRP,
MIR3940, UQCR11, DAPK3, MIR637, EEF2, SNORD37, DAZAP1, TLE6, NMRK2, ATCAY, TLE5, TLE2, ZNF554, SLC39A3, ZNF555, ZNF556, THOP1, SGTA, DIRAS1, ZNF77, ZNF57, GAMT, TINCR, DCAF7, LINC01446,
AIG1, SAFB2, NCLN, E2F6, NTSR2, GREB1, SLC25A23, ZBTB7A, PIAS4, NFIC, RPS15, LOC100128568, SAFB, NDUFA11, VMAC, CAPS, RANBP3, ATG4B, DTYMK, CELF5, ABHD17A, ACSBG2, BTBD2, CRB3, TCF3,
RFX2, NRTN, MICOS13, HSD11B1L, RPL36, VAV1, FUT3, FUT5, CACNA1E, LOC100128573, PEX11G, SAXO5, MAP2K2

Low copy number (676):
LINC01354, GGACT, METTL4, ATP11AUN, TARBP1, MARK1, PIGA, COG6, PLD5, HACD2, C1orf115, TMTC4, NAB1, CHRNA1, APCDD1L, DENND1B, PCCA, PDC, MIR5186, CPA3, SETX, PLLP, PCDH15, WIPF1, SHOX2,
VAPB, LOC285627, FAM3C, IGSF11, MIR4737, HEATR6, FLJ21408, GRAMD2A, MASP1, RTP1, NSMCE1, APCDD1L-DT, OPA1, OPA1-AS1, RPA4, TDRD5, MGST3, TTC27, GRID1, CPB1, HIVEP2, RYR2, MIR599, MIR875, BMP4,
MIR5580, CA4, SCARNA20, WFDC21P, USP32, LOC653653, KIAA0586, TOMM20L, TIMM9, DACT1, L3HYPDH, GPR135, DHRS7, PSMA3, RNFT1, RPS6KB1, MATR3, PAIP2, GEMIN5, MRPL22, KIF4B, KCTD21, KCTD14, OMP, CLNS1A,
AAMDC, THAP12, GDPD4, INTS4, WNT11, CPT2, CZIB, MAGOH, LINC01270, DDX1, PKM, JKAMP, CCDC175, ADAM20, FAAH2, ADAM20P1, MAP3K9, CNIH1, CGRRF1, GMFB, CDKN3, IDO2, RNF144A, CIBAR1-DT, NAA30,
CCDC198, AP5M1, SIX1, ARID4A, SIX6, ACTR10, C14orf39, PCNX4, TBC1D3P1-DHX40P1, TUBD1, SCGB1D4, PLA2G2A, LYSMD4, MEF2A, SECTM1, MIR3125, LOC646736, H3P6, MED6, B3GNT6, AQP11, NDUFC2-KCTD14, NDUFC2, ALG8, THRSP,
TSKU, RSF1, MYO7A, GAB2, LOC100507564, SIX4, TRMT5, CDC50B, PSMA3-AS1, SCAI, SUSD6, SRSF5, SLC10A1, LOC100289511, ERH, SLC39A9, CCDC177, PLEKHD1, EXD2, VCX, ADAM21, EXOC5, ZNF587, ZNF418, KCNS3,
LINC00520, TBPL2, SGPP1, WDR89, SOCS4, WDHD1, DLGAP5, MAPK1IP1L, LGALS3, FBXO34, ZNF804A, PPM1A, ARG2, PIGH, RDH11, VTI1B, NARS2, TRIB2, LOC100506474, EXOC6B, TEX21P, CAPN5, EMSY, ADAMTS2, RSRC1,
PLEK2, EIF2S1, LRP8, USP35, SLC38A6, PPP6C, LRATD1, COX16, ADAM21P1, SYNJ2BP, ZNF814, ZNF417, ZNF587B, ATP6V1D, MIR4308, MNAT1, MFF, SLC19A3, MIR5703, CCL20, KTN1, KTN1-AS1, TM4SF20, TMEM260, RPL13AP3,
OTX2, TTC9, PPP2R5E, CHURC1, GPX2, RAB15, MIR4706, FNTB, CHURC1-FNTB, LOC100506321, AKAP5, ZBTB25, FSIP2, HSPA2, ZBTB1, PPP1R36, MTHFD1, GUCY2EP, LRRC32, LINC03033, SOAT1, HCAR2, PCNX1, PAK1, GRIA1,
IGSF21, COL11A1, SYNJ2BP-COX16, CCDC90B, SNORA70E, DDIAS, FAM181B, MIR4439, AGO4, GCH1, RDH12, SLC19A4P, COL4A3, UVRAG, ATG14, SAMD4A, ARMH4, SPATA6, GPHB5, DCAF5, NYAP2, FAM157A, MAX, ZFP36L1, MIR4708,
SERTAD4BP, FUT8-AS1, ACER3, PCF11, RAB30-DT, RAB30, HMCN1, IL4R, MIR21, KNTC1, LINC01122, TMEM167A, LINC00486, PRAMEF12, ESR2, ANKRD42, PRCP, ZFYVE26, TBC1D31, SACK1A, MIR4663, SACK1A-AS1, AGFG1, DAW1, HIF1A-AS2,
RHOJ, MIR708, MIR5579, PELI2, PARN, MIR4719, PLEKHG3, AXDND1, CCDC196, SPTB, GARIN2, RNF220, HAS2, HAS2-AS1, SOS1, ELK2AP, RTN1, GALNT16, SLC8A3, MIR4300, MIR346, ZHX1-C8orf76, C8orf76, FBXO32, ZHX1,
DERL1, MAT2B, LRATD2, NTAQ1, RHBDD1, ZNF143, LOC644656, AP3S2, ARPIN-AP3S2, UBXN2A, SNAPC1, SYT16, XRCC4, LOC285692, SYNE2, PALS1, SNORA23, TMEM229B, IPO7, KRT85, MTBP, GADL1, CLASP2, MIR4460, EED,
HIKESHI, CCDC81, BRINP2, SPHKAP, OTX2-AS1, CUL1, ATAD2, LINC00858, GPR15LG, GHITM, LRIT2, LRIT1, CDHR1, TECTA, DOCK10, MIR548AL, EIF4G3, BEND5, MRPL13, MIR4633, ISOC1, MINAR2, CCDC89, SMOC1, FAM91A1,
SQLE, LINC00964, TRIB1, ZNF572, FZD4, OR7E2P, LINC00861, CCSER2, PICALM, PRSS23, ASTN1, ATAD2B, SLC6A17, GRID1-AS1, DAAM1, RBM15, NAALAD2, CHORDC1, GRM5-AS1, RFTN1, RGR, RPP30, TSPAN2, TSHB, ANKRD1,
TAFA3, MOV10, RHOC, PPM1J, CAPZA1, LOC643441, SLC16A1, AKR7A2P1, IFIT5, SLC35F4, SLC27A6, NBAS, WASHC5, BCAS3, TMEM126A, CREBZF, TMEM126B, MAB21L3, KLHL38, COL4A4, LOC100506368, AMN, CTSC, TMEM65, LINC00865,
KIF20B, FLJ37201, TATDN1, NDUFB9, RNF139, NRAS, CSDE1, SIKE1, ATP1A1, ATP1A1-AS1, IRF8, PROK1, LAMTOR5, KCNA3, CYMP, KCNA2, GRAMD2B, PLEKHH1, KCNA10, ZHX2, PHTF1, BCL2L15, PTPN22, AP4B1-AS1, SSBP2,
TRIM64, MIR4256, TRIM77, MIR107, MIR320B1, SLC16A12, CTTNBP2NL, FOLH1B, NHLH2, SLC22A15, TYW2, ANXA13, FAM245A, LOC100506393, VNN2, VNN3P, TMEM135, PANK1, BCAS2, SYCP1, DENND2C, AMPD1, TRIM33, MCF2L, CD2,
CD58, LOC440600, SLC16A4, SNCAIP-AS3, SNCAIP, PHAX, ALDH7A1, RSBN1, AP4B1, DCLRE1B, HIPK1, SYTL2, WNT2B, ST7L, MIR942, TRIM45, TTF2, IFIT1B, IFIT1, FUT8, ADAMTS19, HTR7, NSMCE2, PNPLA4, VANGL1,
CEPT1, DRAM2, CREBBP, LRIF1, CD53, C5orf63, PRRC1, SPMIP10, CDC42BPB, LOC100505841, LOX, SRFBP1, EGFEM1P, VPS13B, MAN1A2, RAB38, CIMAP3, VNN1, DOCK2, KCNC4, SNTB1, VTCN1, CEP120, IFIT3, HIF1A,
FMN2, MAGI3, SNX2, NGF, EMB, PRKCH, FBN2, FER1L6-AS1, HERC1, GDAP2, WDR3, CHI3L2, GYG2, CASQ2, DENND2D, MARCHF3, CTXN3, PPARA, KAT2B, ACTN1, SLC12A2-DT, SLC12A2, ZNF474, NDC80, FTMT,
IFIT2, TRIP12, TRIM49C, PRDM6, PPIC, OLFML3, TYR, WAPL, PTGFRN, GRK4, FAM170A, RAP1A, TENT5C, INKA2-AS1, ARL14EPL, DDX20, C1orf162, OVGP1, WDR77, ATP5PB, CBX3P2, LINC01160, UBTFL1, SMCHD1, OLFML1,
SYT6, LPP, IL5RA, CSNK1G3, MIR200A, MIR200B, MIR429, B3GALT6, C1QTNF12, CHSY3, ZSWIM5, MYL12B, PAM, LRIG2, PIGZ, MIR4679-1, MIR4679-2, LVRN, INKA2, NETO2, NOX4, SYT9, LOC727896, LPIN2, TNFRSF18,
CCDC83, TTLL10, UBE2J2, MOCOS, CD101, DLGAP1-AS1, STS, OPN4, MEGF10, MYL12A, MARCHF1, SEMA6A, PRR16, DLGAP1-AS3, OPRM1, FAM25A, GLUD1, MIR4678, SNX24, KCND3, PGBP, SDF4, TNFRSF4, ATRNL1, TGIF1,
H2BW1, VMP1, MYOM1, LMNB1, NCBP2AS2, HSD17B4, FAS-AS1, FAS, DLGAP1-AS5, MINPP1, MMRN2, ADIRF, SNCG, TRAF3, PHKB, PALM2AKAP2, NCBP2, EMILIN2, LIPF, PID1, ANKRD22, ACTA2, STAMBPL1, DIAPH2, LIPN,
NEBL, IPCEF1, AGAP11, LIPJ, ZNF608, DSCAML1, IQSEC1, ASAP1, LIPM, ITFG1, BMPR1A, KCNH5, ADORA3, ASAP2, ADGRL3, ARHGAP22, BPHL, RIPK1, KRTAP2-4, ADAMTS14, TULP4, MIR2681, RNLS, BIVM-ERCC5, ERCC5,
MIR548AS, FER1L6, KRTAP2-3, LDB3, CHIA, METTL21EP, METTL21C, ZNF876P, TEX30, LRTM3, PAPSS2, MIR4705, SYNE1, DCT, TPP2, LINC00460, DMXL1, TENM4, BIVM, POGLUT2, ING1, LIG4, CH25H, OAF, MYO16-AS1,
KLLN

Set: BCP1
EBV negative PEL cell line. (BRENDA Tissue and Enzyme Source Ontology, BTO_0002728)
